Organism: Xenopus tropicalis
Source: Gene Ontology annotations
Aspect: biological process
Evidence codes: IBA biological aspect of ancestor; IEA electronic annotation; ISS sequence or structural similarity

Genes annotated directly (1):
- lgr4 (leucine-rich repeat containing G protein-coupled receptor 4): acts upstream of or within, ISS

Genes annotated directly: acts upstream of or within, IEA (5):
- sp7 (Sp7 transcription factor)
- runx2 (RUNX family transcription factor 2)
- bmp3 (bone morphogenetic protein 3)
- gdf10
- bmpr2 (bone morphogenetic protein receptor type II)

Genes annotated directly: involved in, IBA (6):
nog4, nog, nog2, bglap, bmp2, myoc

Further genes annotated to more specific terms (1):
pthlh

GO term: osteoblast differentiation
The process whereby a relatively unspecialized cell acquires the specialized features of an osteoblast, a mesodermal or neural crest cell that gives rise to bone.
Identifier: GO:0001649
Synonyms: osteoblast cell differentiation
Parent terms: is a cell differentiation; part of ossification
Child terms with annotated genes: osteoblast development (1)
